# resistance to chemicals: decreased (N-(2-chlorobenzyl)-1-(2,5-dimethylphenyl)benzimidazole-5-carboxamide-1-(2,5-dimethylphenyl)-1H-benzo[d]imidazole-5-carboxamide))

Organism: Saccharomyces cerevisiae S288C
Source: Saccharomyces Genome Database phenotype annotations

Genes whose perturbation gives this phenotype (1):
- RSP5 (NEDD4 family E3 ubiquitin-protein ligase): overexpression, classical genetics PMID:24158909

Parent terms: is a resistance to chemicals: decreased
